Organism: Rattus norvegicus
Source: Gene Ontology annotations
Aspect: biological process
Evidence codes: IBA biological aspect of ancestor; IDA direct assay; IEA electronic annotation; ISO sequence orthology; ISS sequence or structural similarity

Genes annotated directly (10):
- Acmsd (aminocarboxymuconate semialdehyde decarboxylase): involved in, IDA PMID:11802786; IEA; ISO
- Afmid (arylformamidase): acts upstream of or within, ISO | involved in, IEA; IBA; ISO
- Haao (3-hydroxyanthranilate 3,4-dioxygenase): involved in, IEA; ISO
- Ido1 (indoleamine 2,3-dioxygenase 1): acts upstream of or within, ISO | involved in, IDA PMID:11513477; IEA; IBA; ISO
- Ido2 (indoleamine 2,3-dioxygenase 2): acts upstream of or within, ISO | involved in, IEA; IBA; ISO
- Il4i1 (interleukin 4 induced 1): involved in, ISO
- Kmo (kynurenine 3-monooxygenase): involved in, IDA PMID:26752518; IEA; ISO
- Kyat3 (kynurenine aminotransferase 3): involved in, ISO
- Kynu (kynureninase): involved in, IDA PMID:7236232; IEA; IBA; ISO
- Tdo2 (tryptophan 2,3-dioxygenase): involved in, IDA PMID:7236232; IEA; ISS; IBA; 1 more

GO term: L-tryptophan catabolic process
The chemical reactions and pathways resulting in the breakdown of L-tryptophan.
Identifier: GO:0006569
Synonyms: tryptophan breakdown; tryptophan catabolism; tryptophan degradation
Parent terms: is a amino acid catabolic process; is a aromatic amino acid catabolic process; is a indole-containing compound catabolic process; is a proteinogenic amino acid catabolic process
